thymus development
Homo sapiens, Gene Ontology annotations

The process whose specific outcome is the progression of the thymus over time, from its formation to the mature structure. The thymus is a symmetric bi-lobed organ involved primarily in the differentiation of immature to mature T cells, with unique vascular, nervous, epithelial, and lymphoid cell components.

Identifier: GO:0048538
Parent terms: is a hematopoietic or lymphoid organ development; is a gland development
Child terms with annotated genes: thymus epithelium morphogenesis (2)
Aspect: biological process
Evidence codes: IDA direct assay; IEA electronic annotation; IEP expression pattern; IMP mutant phenotype; ISS sequence or structural similarity; NAS non-traceable author statement

Genes annotated directly (8):
- FGF10 (fibroblast growth factor 10): involved in, IDA PMID:17969154
- FOXE1 (forkhead box E1): involved in, IEP PMID:15494458
- FOXI3 (forkhead box I3): involved in, ISS
- FOXN1 (forkhead box N1): involved in, IEA
- SIX1 (SIX homeobox 1): involved in, ISS
- SOD1 (superoxide dismutase 1): involved in, NAS PMID:16716898
- TBX1 (T-box transcription factor 1): involved in, IMP PMID:14585638
- TGFBR1 (transforming growth factor beta receptor 1): involved in, ISS

Genes annotated directly: involved in, ISS; IEA (7):
- EPHB3 (EPH receptor B3)
- FADD (Fas associated via death domain)
- HAND2 (heart and neural crest derivatives expressed 2)
- HES1 (hes family bHLH transcription factor 1)
- RIPK3 (receptor interacting serine/threonine kinase 3)
- SHH (sonic hedgehog signaling molecule)
- ZBTB1 (zinc finger and BTB domain containing 1)

Further genes annotated to more specific terms (1):
AIRE
